# organelle localization by membrane tethering

Organism: Rattus norvegicus
Source: Gene Ontology annotations
Aspect: biological process
Evidence codes: IDA direct assay; IEA electronic annotation; ISO sequence orthology

The process by which an organelle membrane interacts with another membrane via molecular tethers that physically bridge the two membranes and attach them to each other.

Genes annotated directly (2):
- Pdzd8 (PDZ domain containing 8): involved in, IEA; ISO
- Zfyve27 (zinc finger FYVE-type containing 27): involved in, IDA PMID:25855459; IEA; ISO

Further genes annotated to more specific terms (9):
- Calm3 (calmodulin 3)
- Stx17 (syntaxin 17)
- Vmp1 (vacuole membrane protein 1)
- Calm2 (calmodulin 2)
- Snap29 (synaptosome associated protein 29)
- Atp2a2 (ATPase sarcoplasmic/endoplasmic reticulum Ca2+ transporting 2)
- Atg14 (autophagy related 14)
- Vamp8 (vesicle-associated membrane protein 8)
- Calm1 (calmodulin 1)

Identifier: GO:0140056
Parent terms: is a membrane docking; is a organelle localization
Child terms with annotated genes: autophagosome membrane docking (9)
